heart
Homo sapiens, Harmonizome dataset TISSUES Experimental Tissue Protein Expression Evidence Scores

1: A hollow muscular organ of vertebrate animals that by its rhythmic contraction acts as a force pump maintaining the circulation of the blood. 2: A structure in an invertebrate animal functionally analogous to the vertebrate heart. (BRENDA Tissue and Enzyme Source Ontology, BTO_0000562)

Set type: tissue
Association: protein-tissue associations by integrating evidence from experimental studies
Measurement: association by data aggregation

Genes (1379):
DDI1 OBSL1 NRIP1 HSPG2 SYNE1 SPTBN4 SPTBN2 SPTBN1 FLNC NUMA1 SPTB SPX NAALAD2 GPI MACF1 PRX NHERF4 NCF1 ISG20L2 INTS13 AHNAK CLTC PTN LAMA2 DDIAS
CYP2C9 AHNAK2 MB GHITM LAMB1 LAMB2 FTL SERF2 TUBA1B EEF1A1 DCN XIRP1 RPS25 TMSB4X PGK1 EEF1G RPL9 KLHL41 HSPA1A ACTC1 FHL1 ATP5F1A NPPA DES HSPB7
PRPF8 SMG9 ACTB UBC PKM ANKRD1 EIF3L PYGM LPL AFP CD36 RPL31 MYL7 MYL2 MYL3 VCL UTRN LUM NEB NES CD74 TPM2 TPM1 GAPDH CA3
COXFA4 MYOM2 RPL27A RPL13A LRPPRC RPLP1 KTN1 TTN HADHB MT-ATP8 NRAP MYBPC3 LAMC3 LAMC1 TNNT2 PDLIM3 HUWE1 TNNI3 ALB CRYAB LDHA SERPINH1 UQCRC2 NDRG2 COX7C
EIF4A2 IRF7 VIM AGT ACTA1 CKM RPL15 RPL10 SPARCL1 LAMA1 LAMA3 LAMA5 HSP90AA1 HSPA9 HSPA8 RPS6 PLN TNNC1 TNNC2 LDB3 TPT1 MYH6 MYH7 APLP2 ALDOA
HBG1 CFD CALM2 CALM1 COL14A1 ENO1 ENO3 SORBS2 GBX2 LAMB4 MGP CASQ1 CASQ2 XRCC6 PLA2G2A ACTN2 ACTN1 ACTN4 COX5A EEF1A2 MYH7B TCAP CKMT2 YBX3 STIP1
HNRNPA1 HSPD1 TPI1 UBA1 CNBP YWHAE TF TG SNRNP200 DYNLL1 COL6A1 COL6A2 DSP RPL37A FOS COX6C RPS24 RPS20 RPS28 NREP PFKM FASN CD59 RPL6 RPL4
RPL3 ACO2 RPL7 ECH1 DGCR8 LAPTM4A RACK1 FTH1 TUBB PI4KAP2 PTTG1IP DHX9 B2M PSAP TXNIP H3-3B LMNA LGALS3BP G0S2 LMNB2 LMNB1 ATP5PD ATP5F1B ATP5F1D FUS
HSPB1 PEDS1 HDLBP AGRN MYL12A PTGDS TIMP2 DDX5 HLA-C CSPP1 FSTL1 UBB AQP1 LY6G5B UQCRQ BTF3 GPNMB UBR4 SDHA HMGB1 EIF3A MEST PYGB PYGL MYOZ2
SPARC TPR ENG RPL37 RYR2 P4HB ATP2A2 GRN ATP1A3 VCP HSP90B1 FN1 SLC35B2 EIF1 S100A1 RPS3A PLK3 SMC1A PDE4DIP CRIP2 CD63 SLC3A2 RPL3L RPL38 RPL32
RPL23A BSG RBMX MYOM3 CCT7 FABP4 FABP3 SELENOW ADH1B RPLP2 RPLP0 ZNF106 CCDC141 PZP MDH2 MDH1 SYNPO2L PDLIM5 CAPNS1 SLC25A3 TNNI1 UGP2 NEK10 ACTG1 IDH2
NPPB NPM1 RPL41 NEXN CSRP3 LDHB SRSF2 NUCLEOLIN HBA2 NDUFS5 EEF2 IFITM2 COX7A1 RPS13 RPS11 RPS17 RPS16 RPS19 RPS18 AP2M1 AGL COL1A1 ARF1 CKB HSP90AB1
RPL17 RPL18 MYH10 MYH11 MYH13 MYH14 HSPB6 A2M FAU PLPP7 MYOT GABARAPL3 GSN COPA COX8A CST3 NDUFV1 LAMA4 SERPING1 CYC1 DSTN FOXC1 TMSB4XP4 RPS4X SLC25A4
RPS7 RPS5 VDAC1 RPS8 RPL27 RPL26 RPL21 RPL23 RPL22 NEBL COL3A1 SF3B1 GOT2 GOT1 ACTA2 PEA15 MYH3 MYH9 HBG2 RPL10A ALDOC NSRP1 ART3 CFH CALM3
RPL36AL CHMP5 TAGLN PDK2 PDK4 ATP5F1C BTG1 FHOD3 PSMB7 PSMB6 PSMB4 PSMB3 CHMP4B RPL12 MCL1 SORBS1 MAP1B RPL18A PLTP CDC37 MPHOSPH6 RSRC2 TIMP1 NUCKS1 XRCC5
KCNA5 OPTN KLHDC3 HLA-B HLA-A BEX3 EZR ABLIM1 ABLIM3 GDI2 SPTA1 COX5B TMEM258 TRMT112 MPC2 MPC1 SLN DYNLT2B LGMN TUBA1A STOM CALR CALU DCXR NFYC
PAM ARCN1 TLE5 PDHA1 RFPL4A CALCOCO2 RGS5 TMEM242 H1-4 BLOC1S1 SLC38A2 YBX1 HIGD2A UBA52 NID2 NID1 HNRNPA0 CTSL CTSA CTSB CTSD UBA6 PHF23 GLUL ACOT13
NACA SYNGR2 FXR1 CHCHD2 CHCHD3 RPL7A TSPYL1 TSPYL2 XIRP2 VWF STRAP SYNPO2 TXN2 YWHAQ YWHAH YWHAB YWHAG RPSA2 PPIG PPIF PPIB PPIA LLPH NAA50 RBM24
SLC4A3 DCTN2 DCTN1 RPS4Y1 MXRA7 ITGB1 RAN FGA FGB MAP3K20 HNRNPR C1QBP HNRNPL GOLGB1 GADD45B MKNK2 MAP4 MAPKAPK3 MAPKAPK2 LINC01590 AARS1 TRAPPC1 IGF2 SSB DYNLL2
DNASE1L1 MLIP SNORD1C FBXO40 COL1A2 EIF1B WBP2 TCEAL9 MORF4 PCM1 RTRAF NSA2 EMILIN1 DDX24 ZCCHC17 DST CAPZA2 AP2B1 DSC2 SOD2 SOD1 PKIG PKIA SERPINA3 SYNPO
ANP32B ANP32CP NEDD8 LMOD3 LMOD2 ADSS1 NASP HCLS1 LIMCH1 RPS26 RPS27 RPS23 RPS21 RPS29 PREP TMBIM6 TMBIM1 EMP1 UBE2G2 WDR1 COX6A1 COX6A2 TRIM54 ATP6V1E1 GNG5B
PEBP1 SLC29A1 MRPS15 SNURF OXA1L PCMT1 OS9 HNRNPU TMED9 HNRNPK HNRNPM HNRNPC HNRNPD HIPK2 GAR1 MTIF3 EEA1 SERINC1 SERINC3 PINK1 CAMTA1 DCAF6 C10orf71 HMGCS1 OAZ1
URI1 EEF1D ADAM9 RPL8 RPL5 SCD JAK1 ACO1 ITM2B KLF2 RARS1 MRPS18B RTBDN EDF1 FIS1 DHX16 DHX15 ZNF788P HSPA1B PTGIR GCOM1 STK38L LAPTM4B HHATL MAT2A
FHL2 TP53BP1 GLRX5 S100A10 S100A13 TNXB UBL5 FLNA MT2A PSMD8 PSMD7 PSMD1 PSMD3 DKK3 HDAC2 CMC2 CTNNA1 CTNNA3 ATIC SYNM UBE2L3 MZT2A ZC3H13 LRPAP1 APP
IGFBP3 IGFBP7 IGFBP5 CLIC4 CLIC5 CLIC1 SBDS AP2A1 ZSCAN1 AKIRIN1 SRRM2 PRKACG PRKACA SH3BGR MFGE8 OGDH PEG10 H3-3A CSNK1A1 RAP1B PALMD CITED2 MARCKS SAMHD1 CHMP2A
H2AZ1 STYXL2 UBE2D3 APOD MRPL40 MRPL46 CCDC3 HP ACADVL CAV2 CAV1 SARNP MRPS28 MRPS24 DEK NIPSNAP2 ATP5PF ATP5ME ATP5PO ME2 ATP5F1E NHERF2 KRT10 ACAA2 CMTM2
CMTM1 NDUFA11 NDUFA12 NDUFA13 GNG5 SMARCE1 SMYD1 SMYD2 CLK1 SPATA33 CYBB ARHGAP45 HSPB3 HSPB8 TAF7 PDCD4 ATP5IF1 PRNP TMEM59 ACLY MGST3 MGST1 TMSB10 TRIM28 PPDPF
BAG6 ATXN10 MYL12B NAP1L1 KANK2 CANX GTF3A AGO1 USO1 AK1 TBCA ITLN1 SKP1 LIMS1 TECRL CDH2 TIMP3 HLA-E IPO8 IPO7 IPO5 CMPK1 TPK1 FITM1 AP1S2
ATP5MF PLXND1 STARD10 F13A1 GLRX MMP1 PPFIBP1 JUN JUP WARS1 CTNND1 NPAS2 PURA FGF12 FGF17 TMX4 DAZAP2 EXOC6B MRFAP1L1 OGA H3-4 ATP6V0C LAMP1 ALDH2 UQCR10
UQCR11 ASAH1 NONO EIF3C EIF3D CD81 SLC8A1 GALNT13 BRI3 AFG3L2 ARL6IP5 ARL6IP4 LONP1 NDUFAF3 PRKAR1A SAR1B TKT DNAJB4 LRRC39 MFN2 SVIL UQCRH UQCRB EIF3CL CCNI
GSTP1 SDHB CAPZB TOMM6 TOMM7 GSTO1 TGM2 EIF3H EIF3K CHCHD2P9 PPP1R3C CAST ANXA1 ANXA2 ANXA5 ANXA6 PGM5 PGM1 RPL35A GCN1 PPP1R12B THY1 PFN1 NMRK2 CALD1
LETM1 PXDN NPEPPS RAB7A EFEMP1 DEPP1 HNRNPH1 HNRNPH3 HNRNPUL2 PAIP2 SLC35E3 HOXD11 LMCD1 POPDC2 KIF1C COPB1 COPB2 SNX17 SMTN GPD2 EIF4EBP2 EEF1B2 IRX3 XPO1 XPO7
DBNDD2 MSL1 CIRBP DBI PPP5C FILIP1 PRDX6 PRDX5 PRDX3 PRDX2 PRDX1 IFI27 CD34 ACADM CSNK2B FXYD1 RCN1 RHOC RHOB RHOA NPR3 NR2F1 HSPE1 EIF2S2 HRC
SET TMED10 TLN1 PITRM1 RNASEK RNASE1 RNASE9 CCDC80 TOMM20 TOP2B SGCB IDH3B CNDP2 GADD45GIP1 VEGFA VEGFB FLOT1 ANK3 NR4A1 NDUFB9 NDUFB8 NDUFB7 NDUFB5 NDUFB4 NDUFB3
NDUFB2 NDUFB1 PHB1 RBM39 UGGT1 GABARAP MANF TNFSF4 RAD50 MYL6 MYL4 MYL1 MYL9 ATP5MC3 ATP5MC2 GYS1 TCEAL3 TCEAL4 GOLIM4 RETREG1 ATP1A1 CFLAR RAC1 DNAJA2 DNAJA1
DNAJA4 MRPL20 MYO1C LGALS3 LGALS1 TAX1BP1 TTC1 IL6ST ACAT1 GINM1 HYPK PRKAA2 TIMM8B GNAS UBE2B COQ9 C1S C1R HIPK3 CDKN1C S100A9 S100A8 S100A6 TCFL5 COPZ1
TIMMDC1 IFI6 TMEM143 KIF23 CCDC39 NDUFV2 PFDN2 PFDN5 DTNA TAF1B HMGN2 EFTUD2 PLP2 TRDN DNAJB11 MDM2 CD68 ISCU C1QB SERPINF1 OXCT1 POLR3GL RAB2A RAB21 RABGAP1L
TNS1 COX17 TPM4 TPM3 FBXW5 ETFA TGFBR2 ETFB SH3RF2 PNRC2 VARS1 EIF4G2 EIF4G1 CD151 DEFB124 RPL39 RPL36 RPL34 RPL35 RPL30 ATF4 B3GALT2 SARS1 TSC22D1 TSC22D3
IARS1 POSTN PDE3A NDUFA6 NDUFA7 NDUFA5 NDUFA3 NDUFA1 NDUFA8 NDUFA9 EIF5 CSE1L UNC45B MTHFD1L RBM6 CAT COA3 FBLN1 FBLN5 ALYREF ALPK2 MYOM1 YWHAZ GPR22 SIRT2
MFAP4 MFAP1 CCT8 CCT2 CCT3 CCT4 CCT5 CTNNB1 LRRC2 TOB1 LBH ATP1B1 SNX3 PHKG1 FABP5 PGAM1 HMGA1 CNN3 EIF5B RPP38 NNT TFPI2 MSN CLPTM1 CDC42
DLD NUDT4 LARS1 LYVE1 KCNJ8 CMYA5 ATP5MK NUP210L CCN2 HADHA TUBB4B AADACL2 LMO7 ATPAF1 PSMC1 PSMC6 CCL2 PHB2 LUC7L3 LUC7L2 FREM2 FRMD8 SQSTM1 PDZD9 WTAP
NF1 NIBAN1 SLIRP DYNC1H1 KRT28 KRT25 SRP14 AOPEP DPEP1 MAP7D1 SERPINE1 PDLIM1 QKI TM4SF1 RTN4 KPNB1 PKP2 FILIP1L NOXO1 RAB13 RAB12 RAB1A CPNE3 SLMAP EHD2
EHD1 GLUD2 PDIA4 PDIA3 CD163 SPMIP2 PGAM2 UQCRFS1 TXNDC5 NANOS1 GCDH PLIN4 MOCS2 ATP5MJ RHOQ CD14 PTX3 DDB1 EPAS1 CLU COQ8A SNORA29 NPPC RPS15A QARS
IFITM3 CUTA IFITM1 MRPL41 PTMAP7 ADAMTS1 LCE1D MAPRE1 SEPTIN7 SEPTIN2 MYL11 SARAF ST13 TXLNB ATP6V1F RBM17 NFE2L1 CYB5R3 BCAR1 CD99 SOX4 INHBB GOLGA4 PTMS TRAP1
RAD23A CFL2 CFL1 RNF10 COL4A2 COL4A1 COX4I1 ATP6V0E1 SIX5 UQCRC1 TMEM14C TMEM14B ZMAT2 TARS1 TUFM NDRG4 SRSF5 SRSF4 SRSF6 SRSF3 SRF SRL SF3B3 PIGT SAP18
NHP2 TMA7 CRYM AKAP4 AKAP1 GUK1 ATP5MG ARHGDIB ZNF91 TBX20 SMPDL3A RPL36A GBE1 NDUFS1 NDUFS2 NDUFS3 NDUFS4 NDUFS7 PCOLCE NFIL3 HINT1 U2AF1 COX7A2 MTHFD1 KIAA0232
RBBP7 TENT4A NAMPT COX7B NKX2-5 TMEM98 KLHL31 PEX1 GNAI2 RPS12 RPS10 RPS15 RPS14 RRAGA MAP1LC3B EIF4A1 LTBP4 SLC25A12 SLC25A11 COX6B1 MRFAP1 TRIM63 RDX PARK7 PPP4R1L
NDUFA10 CLEC3B IDH3A BBS2 CSDE1 KCNG3 SMARCA5 COL6A3 ANXA11 TMSB4XP8 PTP4A2 PA2G4 UQCC2 POLR2A RPS26P6 SUMO2 CXCL12 ZIC3 ACP1 HLA-DRA MIR1244-1 S1PR1 ENY2 CDK9 RPL14
RPL11 GPATCH8 RPL13 RPL19 MORF4L2 SAT1 NSF PLEKHA4 ECI2 SYVN1 TPTE PPP2R1A NDUFC2 MIF SF3A1 RANBP6 RANBP1 SLC9A1 C12orf57 HNRNPA2B1 PCBP2 PCBP1 C1QL3 CREB3L1 NDUFAB1
HEBP2 TRIR MYOF PIWIL4 ATP5PB GABARAPL1 GABARAPL2 PSME1 PABPC1 PABPC4 OPLAH DMKN GSTK1 SERBP1 MRPL34 SAA1 ELOB ELOC MON1A PPM1B PPM1K C3 C7 CS CP
SPAG7 NFKBIA PPP1CB SRP9 NUCB1 HSDL2 NUCB2 ARPC3 STARD7 DDX17 TRIP10 HSBP1 PNPLA2 SFPQ WBP11 PALLD PMP22 RBPMS GYG1 SLC41A1 MCM3 CCDC47 FBXO28 TUBA4A PCCB
ATP6V1G2 LAMTOR5 CYCS PRDM6 ANAPC16 HADH RTL8C GATA4 CCND2 RPS27A TAF10 TAF15 FH DYNLRB1 CCN1 SPATA20 IFTAP THBS4 THBS1 HSPA5 HSPA4 HNRNPDL MYPN DMAC1 RPN1
ASB2 DMAC2 DLST PAPOLA LYPLAL1 SLC25A6 SLC25A5 KIF5B IARS2 USP48 RPS3 RPS2 VDAC3 VDAC2 RPS9 RPSA TAPBP RPL29 RPL28 RPL24 ACSL1 ACSL5 SMPX TPP2 DECR1
COMMD1 SEM1 SF3B2 DPP7 IK NDUFB10 STMN1 IKBIP ELOVL5 DUSP1 DUSP3 BMP10 SEMA4A KCNQ3 SPCS2 BZW2 ATP5MC1 MYH1 ADPRHL1 STUB1 CAPN1 FKBP5 PANK4 GPX3 GPX4
RCAN1 RCAN2 CAVIN4 SPTAN1 LRRC75A YPEL5 EIF4H EIF4B SND1 BGN ETFDH SUCLG1 TMOD1 BTBD1 VCAN NFIC RPL17P9 SNX32 CKAP4 S100A11 RBFOX2 MYL6B TGFBI EML6 SERPINE2
PGAM4 SNX22 PLEKHA7 SRPX
